Organism: Homo sapiens
Source: miEAA, miRPathDB GO Biological process mature

microRNAs (16):
hsa-miR-497-5p, hsa-miR-107, hsa-miR-200a-3p, hsa-miR-1255a, hsa-miR-152-3p, hsa-miR-1207-5p, hsa-let-7b-5p, hsa-miR-21-5p, hsa-miR-138-5p, hsa-miR-221-3p, hsa-miR-519a-3p, hsa-miR-519c-3p, hsa-miR-31-3p, hsa-miR-1255b-5p, hsa-let-7a-5p, hsa-miR-148a-3p

microRNA set: RNA interference
